Organism: Homo sapiens
Source: Harmonizome dataset GeneRIF Biological Term Annotations
Set type: biological term
Association: gene-biological term associations from literature-supported statements describing functions of genes
Measurement: association by literature curation

Genes (8):
IRAK1, MIR146A, MIR149, MIR196A1, MIR196A2, MIR27A, MIR499A, TLR4

Set: rs2910164
